Gene list: microtubule-severing ATPase activity (GO:0008568)
Species: Caenorhabditis elegans
Database: WormEnrichr library GO Molecular Function AutoRIF Predicted zscore
Set type: genes predicted for the term from their co-expression with genes already linked to it

Genes (200):
htz-1, pola-1, dnsn-1, ran-1, tba-1, mip-2, usip-1, pie-1, wdr-5.3, C49F5.6, rnr-1, xpo-2, F07H5.10, wdr-5.1, tim-1, unc-59, xpo-1, dnj-11, zipt-2.4, top-2, F41G3.6, mlh-1, F54D10.5, zyg-12, F14H3.4,
npp-5, glp-1, swsn-7, F14D7.2, T19H12.2, orc-4, suds-3, ubc-9, mre-11, ZC53.1, mrg-1, F56F11.4, mig-5, meg-3, F40F8.11, cyb-2.2, dpl-1, npp-10, zen-4, gpd-1, sumv-1, ztf-8, mcm-7, K09E3.7, Y106G6H.6,
cyb-1, mei-1, npp-8, capg-2, hcp-1, prom-1, R05H5.3, daf-18, T20F5.6, chk-1, pcn-1, lsd-1, nemp-1, T28D9.4, hel-1, grp-1, gon-4, act-2, meg-1, era-1, npp-19, H04D03.2, mbtr-1, icp-1, sun-1,
rif-1.1, K05C4.7, ergo-1, mcm-4, pos-1, rga-3, mex-6, rpn-7, Y14H12B.2, plk-1, fzy-1, ifet-1, jhdm-1, T09B9.1, samp-1, rtfo-1, rae-1, hsr-9, gln-6, ari-1.4, mcm-2, dut-1, F52B5.2, prp-19, mop-25.3,
rfc-1, isw-1, bath-41, cdc-25.1, pig-1, mes-4, C08F8.3, dsb-2, ctf-4, nyn-2, emb-5, brf-1, D2030.8, spat-1, sut-6, efl-1, mex-5, pigv-1, C50B6.3, evl-18, F10E9.3, cyb-2.1, mex-1, ani-1, ccep-97,
psf-3, trcs-2, ced-9, ctnb-1, tag-266, otub-4, mcm-10, jmjd-2, ccr-4, T24D1.2, haps-1, hrpf-2, rfc-3, pcmd-1, tres-1, spn-4, bath-42, pqn-59, lag-1, nasp-2, Y37E11AL.3, bub-3, wee-1.3, W03C9.2, picc-1,
air-1, trul-1, crn-1, F23D12.2, spt-16, rad-51, gld-3, tdpt-1, egc-2, rpa-2, lex-1, dscc-1, cdl-1, mcm-3, tbp-1, fem-2, rcor-1, cyk-4, ced-2, F46B6.5, dsh-2, hat-1, drsh-1, sas-6, swsn-2.2,
tba-2, lin-54, F26F4.5, puf-6, meg-4, cdk-1, W06B4.1, sup-17, T12G3.6, scc-1, pph-4.2, F14H3.5, lin-37, snpc-4, hcp-6, ulp-2, F26G5.1, cpsf-4, lin-65, meg-2, tsp-12, sur-6, lin-53, npp-18, F48A11.4
